TRIM33 (Homo sapiens): relations recorded in MSigDB transcription factor motif sets

TRIM33 has its expression controlled by ETV4; GTF3A; HIF1A; HNF1A; LEF1; MAZ; MEF2A; SP1; TCF4; TFDP1; VDR; ZBTB14; ZIC2.